Relations of Homo sapiens OSER1 in MSigDB transcription factor motif sets, through Pathway Commons

OSER1 has its expression controlled by CDC5L; ELF1; ETS2; HIF1A; MAFG; MAZ; MYC; NFE2L1; NRF1; POU3F2; SPI1; TEF; VSX1.